Gene list: decreased sensory neuron number
Species: Mus musculus (genes given as human orthologs)
Database: Harmonizome dataset MPO Gene-Phenotype Associations
Description: fewer than normal numbers of cells that innervate an effector (muscle or glandular) tissue and are responsible for transmission of sensory impulses (Mammalian Phenotype Ontology, MP_0000966)
Link: http://www.informatics.jax.org/searches/Phat.cgi?id=MP:0000966
Set type: phenotype
Association: gene-phenotype associations from phenotyping studies of knockout mice
Measurement: association by various assays depending on phenotype

Genes (128):
- ACAN (aggrecan)
- ADRB2 (adrenoceptor beta 2)
- AGTPBP1 (ATP/GTP binding carboxypeptidase 1)
- AIPL1 (AIP like 1 HSP90 co-chaperone)
- ALG10 (ALG10 alpha-1,2-glucosyltransferase)
- ATF2 (activating transcription factor 2)
- ATOH1 (atonal bHLH transcription factor 1)
- ATOH7 (atonal bHLH transcription factor 7)
- ATP2B2 (ATPase plasma membrane Ca2+ transporting 2)
- ATP8A2 (ATPase phospholipid transporting 8A2)
- ATXN7 (ataxin 7)
- BARHL2 (BarH like homeobox 2)
- BCAR3 (BCAR3 adaptor protein, NSP family member)
- BCL2 (BCL2 apoptosis regulator)
- BDNF (brain derived neurotrophic factor)
- BHLHE22 (basic helix-loop-helix family member e22)
- C1QTNF5 (C1q and TNF related 5)
- CDH23 (cadherin related 23)
- CDKN2D (cyclin dependent kinase inhibitor 2D)
- CHM (CHM Rab escort protein)
- CLCN3 (Cl-/H+ antiporter 3)
- CLDN9 (claudin 9)
- CLN3 (CLN3 lysosomal/endosomal transmembrane protein, battenin)
- CLRN1 (clarin 1)
- CNGA3 (cyclic nucleotide gated channel subunit alpha 3)
- CNGB1 (cyclic nucleotide gated channel subunit beta 1)
- CNGB3 (cyclic nucleotide gated channel subunit beta 3)
- COL11A1 (collagen type XI alpha 1 chain)
- CRB1 (crumbs cell polarity complex component 1)
- CYS1 (cystin 1)
- E2F1 (E2F transcription factor 1)
- EYA1 (EYA transcriptional coactivator and phosphatase 1)
- FASLG (Fas ligand)
- FEZF2 (FEZ family zinc finger 2)
- FGF20 (fibroblast growth factor 20)
- FGFR1 (fibroblast growth factor receptor 1)
- FOS (Fos proto-oncogene, AP-1 transcription factor subunit)
- FOXN4 (forkhead box N4)
- GAL (galanin and GMAP prepropeptide)
- GDF11 (growth differentiation factor 11)
- GDF15 (growth differentiation factor 15)
- GFI1 (growth factor independent 1 transcriptional repressor)
- GSDME (gasdermin E)
- GUCA1A (guanylate cyclase activator 1A)
- GUCY1A1 (guanylate cyclase 1 soluble subunit alpha 1)
- GUCY2D (guanylate cyclase 2D, retinal)
- HEYL (hes related family bHLH transcription factor with YRPW motif like)
- HMX2 (H6 family homeobox 2)
- HMX3 (H6 family homeobox 3)
- HOXA2 (homeobox A2)
- HOXB1 (homeobox B1)
- HR (HR lysine demethylase and nuclear receptor corepressor)
- IGF1R (insulin like growth factor 1 receptor)
- JAG1 (jagged canonical Notch ligand 1)
- KCNQ1 (potassium voltage-gated channel subfamily Q member 1)
- LAMA2 (laminin subunit alpha 2)
- LAMB2 (laminin subunit beta 2)
- LOC102723475 (potassium voltage-gated channel subfamily E regulatory subunit 1B)
- MERTK (MER proto-oncogene, tyrosine kinase)
- MIR96 (microRNA 96)
- MITF (melanocyte inducing transcription factor)
- MYO15A (myosin XVA)
- MYO3A (myosin IIIA)
- MYO6 (myosin VI)
- MYO7A (myosin VIIA)
- NAGLU (N-acetyl-alpha-glucosaminidase)
- NDP (norrin cystine knot growth factor NDP)
- NMNAT2 (nicotinamide nucleotide adenylyltransferase 2)
- NRG1 (neuregulin 1)
- NRL (neural retina leucine zipper)
- NTF3 (neurotrophin 3)
- NTF4 (neurotrophin 4)
- NTRK1 (neurotrophic receptor tyrosine kinase 1)
- NTRK2 (neurotrophic receptor tyrosine kinase 2)
- NTRK3 (neurotrophic receptor tyrosine kinase 3)
- NXNL1 (nucleoredoxin like 1)
- NXNL2 (nucleoredoxin like 2)
- OAT (ornithine aminotransferase)
- OPA1 (OPA1 mitochondrial dynamin like GTPase)
- OPA3 (outer mitochondrial membrane lipid metabolism regulator OPA3)
- OTX2 (orthodenticle homeobox 2)
- PAX2 (paired box 2)
- PDE6A (phosphodiesterase 6A)
- PDE6B (phosphodiesterase 6B)
- PDE6C (phosphodiesterase 6C)
- PDE6G (phosphodiesterase 6G)
- POMGNT1 (protein O-linked mannose N-acetylglucosaminyltransferase 1 (beta 1,2-))
- POU4F2 (POU class 4 homeobox 2)
- POU4F3 (POU class 4 homeobox 3)
- PRPH2 (peripherin 2)
- PTF1A (pancreas associated transcription factor 1a)
- PXDN (peroxidasin)
- RD3 (RD3 regulator of GUCY2D)
- RHO (rhodopsin)
- RLBP1 (retinaldehyde binding protein 1)
- RORB (RAR related orphan receptor B)
- RP1 (RP1 axonemal microtubule associated)
- RP1L1 (RP1 like 1)
- RPGR (retinitis pigmentosa GTPase regulator)
- RPL24 (ribosomal protein L24)
- RS1 (retinoschisin 1)
- SEMA4A (semaphorin 4A)
- SERPINF1 (serpin family F member 1)
- SIX1 (SIX homeobox 1)
- SLC12A2 (solute carrier family 12 member 2)
- SLC12A7 (solute carrier family 12 member 7)
- SLC17A8 (solute carrier family 17 member 8)
- SLC1A1 (solute carrier family 1 member 1)
- SLC1A3 (solute carrier family 1 member 3)
- SLC26A4 (solute carrier family 26 member 4)
- SLC26A5 (solute carrier family 26 member 5)
- SLC4A7 (solute carrier family 4 member 7)
- SMOC1 (SPARC related modular calcium binding 1)
- SOD1 (superoxide dismutase 1)
- SOX2 (SRY-box transcription factor 2)
- SRRM4 (serine/arginine repetitive matrix 4)
- STRA6 (signaling receptor and transporter of retinol STRA6)
- THRB (thyroid hormone receptor beta)
- TMPRSS3 (transmembrane serine protease 3)
- TRIM2 (tripartite motif containing 2)
- TSHR (thyroid stimulating hormone receptor)
- TUB (TUB bipartite transcription factor)
- TULP1 (TUB like protein 1)
- TYR (tyrosinase)
- USH1G (USH1 protein network component sans)
- USH2A (usherin)
- VLDLR (very low density lipoprotein receptor)
- WHRN (whirlin)
